# cancer

Organism: Homo sapiens
Source: Harmonizome dataset DISEASES Text-mining Gene-Disease Association Evidence Scores
Set type: disease
Association: gene-disease associations from automated text-mining of biomedical literature
Measurement: association by text-mining

A disease of cellular proliferation that is malignant and primary, characterized by uncontrolled cellular proliferation, local cell invasion and metastasis. (Human Disease Ontology, DOID_162)

Genes (1651):
TP53 ERBB2 EGFR KLK3 ESR1 AKT1 HRAS CCND1 BRCA1 PGR KRAS CD34 CDH1 NRAS CASP3 CDKN2A BAX IL2 MTOR AFP PTEN CD4 SMUG1 BIRC5 BRCA2
AR VEGFA PCNA MMP2 CD44 PTGS2 STAT3 MMP9 ABCB1 TNFSF10 CDKN1A BCL2L1 MDM2 SRC TGFB1 CASP8 ANXA5 JUN MLH1 CSF2 NCAM1 CDK4 ENO2 ALB PARP1
IGF1 ALPG ALPP TYMS IFNA1 TNF HDAC9 ALPL FN1 GSTA1 ALK GSTA2 GSTA4 GSTA3 RET CDK2 MUC1 ATM TERT CASP9 BCR PLAU FLT3 BCL2 RB1
IL6 MET ACP3 MSH2 HIF1A GSTP1 CD19 ZNF135 NOTCH1 TG JAK2 CD5 CALCA IGF1R TOP1 WT1 DNMT3B PROM1 CYP1A1 GSTM1 HLA-A HSP90AA1 SST KRT7 PIK3CA
KRT20 MYC XIAP ABCG2 FGF2 CCNB1 FASLG CD79A PDPN HLA-B H3-3B H3-3A MYCN TYR H3-7 BCL6 CD33 DNTT ZHX2 ERBB3 CHGA FLT1 FOS SYP CD38
ABL1 CDKN1B VEGFC ESR2 H2AX INS ERCC1 GSTT4 GSTT1 CXCL12 NPM1 RASSF1 FUT4 XRCC1 HBA1 HBA2 MLANA CD7 IGF2 CD86 PDGFRA GRP TYMP HLA-C IGFBP3
IDH1 B2M ASRGL1 EWSR1 NF1 KRT5 CDH2 CD68 SMAD4 CHEK1 HSPA4 RARA EZH2 CDK1 GNRH1 DPYD DNMT1 GAST IGHV3-30 RAD51 FHIT BCL2L11 PMEL CTNNB1 CA9
MIR21 APOLD1 KRT19 MMP7 KDR IL1B ICAM1 CTSD F2 FOLH1 RUNX1 SOD2 B3GAT1 NANOG MMP8 FOXP3 CSF3 CD40 CD24 MSH6 CAT MKI67 F8 IFNA2 MUC2
CDK6 POMC SOX2 ODC1 RAC1 GLI1 TIMP2 RAC3 ERCC2 TIMP1 HDAC1 PLG CDX2 PTCH1 COL18A1 PTHLH CD6 IL3 PLK1 EPCAM MMP1 LGALS3 SLC2A1 SHH BECN1
PRKDC ABCC3 KRT8 SCN10A BMI1 RPS6KB1 MGMT CXCL8 CTLA4 TF MAGEA3 PPARG NFKBIA CD80 CRP SPP1 DIABLO ERBB4 MIB1 FGF1 GZMB EIF4EBP1 BIRC3 SKP2 CD22
STAT1 PTPN11 ITGAM MAPK8 CXCR4 CTSB CAV1 GPX1 EIF2AK3 ITGA2 FGFR1 TGFBR2 KIT AHR LYZ MMP14 FGFR2 TFRC HNF4A THY1 IDH2 TSPO HPSE CCND2 ZEB1
NKX2-1 IL2RA MAPK3 KLRK1 CYP1B1 NES TMPRSS2 CDC42 PPIG MTHFR RUNX3 MUC5B SMAD2 VDR ACTG1 ACTB ABCC1 GFAP PMS2 F3 PRF1 IL4 ETV6 GAPDH FASN
PRL XRCC3 GPX4 PTH PRKN CDC25C BSG PDGFRB SHBG KRT14 TNC PAX2 DHFR CYP2E1 HPGDS EIF4E CREB1 BIRC2 EGR1 GPX5 FTH1 FTL DNMT3A AURKB TYRO3
GADD45A MYB CCND3 PXN MC1R STK11 PAX5 THBS1 TXN KLF4 GLB1 MPO LOX TNS1 ETS1 CSN1S1 RARS1 FADD DNAH8 NQO1 EPO MSLN LCK SIRT1 HGF
NF2 CD83 TNFRSF10B PDGFB SEBOX SMO APAF1 LEP PKM MEN1 FER VHL S100A4 IL1A LGALS1 PDLIM7 AREG CYP2D6 DAPK1 NR3C1 PTPA CYP2D7 CHEK2 EPHA2 CCR7
DECR1 RELA SDC1 EML4 RNASEH2A KRT18 CDC25A REL OGG1 CD40LG AIFM1 IL10 FGFR3 CASP7 GRB2 AMACR APC CYP1A2 TOP2A RARB FOXM1 NGF EVPL CD9 DDIT3
JAK1 MIR17 B4GALT5 ID1 HOXA9 DCK PTGER4 AKT2 GGT1 GPC3 TWIST1 TCF3 SMAD3 MITF MUC6 EZR XRCC6 CR1 SP1 DICER1 SDHB UGT1A1 THPO AGO2 HOXD9
AURKA ATP4A CTSS PTPRC EIF3A ATP12A TIMP3 SERPINB3 CDKN2B CD82 KITLG XPC CALB2 GP5 AXIN1 MCM7 CD27 SLC5A5 ANXA2 MECOM FSCN1 CALM1 LYN MNX1 TBX1
CRYZ WNT5A GJA1 SFRP1 TAP1 TIA1 MMP11 PAX8 IVL IGFBP2 CALM3 CALM2 YBX1 SYK SFN PTPRD MIR145 PML MIR221 MMP3 GOT2 FBXW7 IGH MUC4 ETV4
RRM1 ASXL1 TFF1 TNFRSF1A IDO1 ILK CSF1R PTPN12 MYH11 KLK2 FLI1 PIP GUSB HTR3A MCAM CLDN7 NMU PAX3 KEAP1 CDA PSCA PDCD4 HMGA2 MYCL ATG5
MAGEA1 CARD17P INSR TLR4 DKK1 CYP3A4 WWOX TGFB2 MAPK14 CALR GSK3B TAL1 MYOD1 HSP90B1 KMT2A MALT1 SDHD PBX1 CCL2 CYP2B6 SLC5A7 IRF4 WFDC2 ANKRD11 ANXA1
GRPR CCNE1 MDK GDF15 APP CD276 KLF10 TICAM2 TET2 CBL NTS ZBTB16 HK1 NGFR SMARCB1 IGHV5-51 MGAT5 ADA NRP1 SPARC BUB1B TLR9 PEBP1 ANGPT2 PAK1
RUNX1T1 GOT1 ELAVL1 NT5E NAT2 FOXA1 H4C13 H4C16 TGFBR1 ZEB2 H4C14 CDKN1C H4C3 H4C2 H4C1 H4C6 H4C5 H4C4 H4C12 H4C11 H4C9 H4C8 H4C15 PRDX5 SERPINB1
RIGI SKP1 HMGB1 FGF4 UGT1A6 PIDD1 LGALS7 S100A9 FOXO1 BCL10 HPR CTTN CEACAM6 MVP CXCL10 IFNB1 SERPINE1 GSTM2 SERPINC1 MRE11 SRSF1 AXL TCL1A DCT CD99
CLDN1 MTA1 MCM2 NFE2L2 VWF SMARCA2 TTR EPHX1 RPS6 NME2 LEF1 ROS1 PALB2 CLDN4 STAT5A SULT1A1 CADM1 SPHK1 WNT3A VIP GSR NUCLEOLIN SELE CCN1 LYVE1
MBTPS1 MYOG HLA-G EPOR XPA MUTYH ITGA5 HDAC3 WEE1 TK1 FLT4 VCAM1 NUP98 GCG HBEGF RECK MTDH S100P IL24 CD69 HP BIRC7 IRF1 GLI2 CASP2
HDAC2 MAP2 E2F4 TFE3 MAEA CFLAR YY1 FUS SSTR2 CTNND1 HMOX1 CYP2A6 ATR IRS1 PTPN3 CHKA LAP3 MIR146A HK2 ELANE CDC25B ITGB1 CD58 CTSL CTRL
AICDA MSH3 CD52 ERCC4 HPD TNFRSF11B HDAC6 MEIS1 CRKL SLC29A1 CCN2 NAT1 GKN2 NOTCH2 ATP2C1 CALD1 NUMBL E2F3 LGALS4 LDHA MIR222 SLC35A2 TOP3A MAP4 TRAC
ITGA4 PCSK9 TSC2 FGF7 NDRG1 FOSL1 FANCD2 BMP2 TAT RAD50 HSF1 ERCC5 HIC1 SMARCA4 TERF1 BARD1 XPO1 FYN C1QBP CD163 LTF NOTCH2NLA MMP13 RNASEL PTTG1
GGT2P HSD17B1P1 MMP10 FH PTN ADAM17 UGT1A7 ITGB3 SRY RPSA ENO1 CXCR2 JAG1 JAK3 PGF TLR3 SMAD7 BNIP3 UMPS CDH13 ANG FGFR4 SDHC MIR31 UGT1A9
CXCL1 KDM1A NTN1 CCR5 VCL IL7 BGLAP WNT1 CCK JUND MCRIP2 PHB1 FOLR1 ALDH2 DAP LGR5 FSCN3 BAG1 BMP4 MSN DROSHA ABCC2 AKT3 WRN MICA
SFRP2 LMO2 CTCF NBPF10 XBP1 CEACAM1 CHFR DKK3 CDC20 VIM STMN1 LATS1 TAS1R3 CREBBP MIR210 STAT5B SOCS3 TRAF3 FSCN2 PPARA WIF1 EPHB4 CYP19A1 GATA3 IGFBP1
IKZF1 S100A6 DACH1 ENPP2 KAT2B PTER CDH5 PRAME E2F1 MB TAC1 GPER1 AKR1C3 SS18 PRRC2A CENPV ITGAL RUNX2 ALOX5 TNFRSF10A RAD52 CHL1 RALA KISS1 UGT1A10
CD74 CCL21 LIG4 MTAP NME1-NME2 FGF19 TAGLN PLEK MGAM RHOB TP73 TIAM1 IL15 KLF6 AXIN2 IKZF3 UGT1A4 ATF3 BTK MPL CCL3 UGT1A8 CCKBR MIR10B CSK
CXCR3 PKN1 ARHGEF1 ETV1 MAPK1 SELENOS MTR CD247 CDK7 FOXO4 CSH2 ARID1A MAPK9 IFNA17 IGF2R YAP1 CXCL9 SNAI1 MLLT1 LAMP1 ASCL1 NCOA2 HMGA1 EBAG9 UGT1A5
PGRMC1 ATF4 IFNA21 ERAS MDM4 PRLR HPRT1 RNASE1 FIP1L1 MIR203A ERVW-1 COMT G6PD PGK1 CDC6 BRD4 NPS XRCC2 TP63 MAF PTGS1 POR GPI MGP SSX1
THBD TNFSF9 MYD88 SIRT2 ABCC4 MAP1LC3B PPY SOX9 GRB7 PMS1 AVP MX1 RRM2 BUB1 CD59 CSH1 RDX MIF MFGE8 PLCG1 GATA2 EFNA1 REEP5 TFF3 MAGEA4
SALL4 ID2 ANGPT1 FURIN CLDN3 NR1I2 GHRH CCNA1 BCL3 GMNN ATG7 TPX2 CRK FOXP1 KNG1 TFPI2 ANPEP MAP2K1 S100A2 CD79B TLR7 JPT1 FXYD5 HSD17B1 CDAN1
DCC SOX4 TFF2 ALCAM UGT1A3 HSPD1 RCC1 SUZ12 L1CAM RAG2 BRMS1 PPP1R12A HPGD SRD5A2 BRMS1L CDK9 GSTM3 ING1 GP6 PRDX1 SPINK1 IKBKB TGM2 H2AC18 H2AC19
HPN CD55 SDC2 CUL1 H2AC20 CD81 EPHB2 CARS1 RELB EP300 PAX7 CCL5 ITGA6 AGR2 ETS2 DLL4 HOXB13 PLK2 NCOR1 COPS5 TPBG ST14 PPM1D ENG ANK1
TJP1 IL1RN ALDH1A1 DEK LCN2 ACE RASA1 CSF3R VIL1 NOTCH4 TGFB3 UBE2H S100A8 TNFSF13B TUBA1A BRAF XRCC4 TFAP2A MPIG6B EDNRB TIPARP SQSTM1 CCNA2 CNTN5 C19orf48P
GNA11 PTGES FPGS SIRT3 IGFBP5 AMD1 KLK6 HLA-E FLCN ARSH ID4 CEACAM5 ITGAV NCOA1 PKLR RBPJ AK6 LEPR FGD1 GSN NME1 IL11 PLAT MAP2K4 PNMA2
TXNRD1 SNAI2 IL6R MAPT MIR100 POU5F1 ENDOG BBC3 CSF1 KLK7 SLC16A3 DES PTS MYBL2 TNFSF11 ADH1B ABO TYRP1 HEATR6 FANCA LPO PNP PI3 VCAN PCCA
CD63 NOCT CNN1 CIP2A GNAQ NBL1 CCR4 OAT FOLR2 MIA CXCL14 EREG HSPA8 ANO1 CASP6 LTA RBL2 AKR1B1 SLC7A5 JUP RICTOR UPRT PIN1 GHRL CD46
KLK10 HDAC4 MIR223 RXRA AKR1B10 SHMT1 MAGEC1 CYP2C9 CISH HSPA9 CD1D SHC4 ITGB4 SATB1 MSMB FOXO3 MUC16 CP CA7 IL32 ROCK1 ID3 NUMB CA2 ADAM10
KAT5 PTPN1 SLC16A4 TOX3 CXCL13 CDKN2C EDNRA TXNL1 NAPSA HNRNPA2B1 INHA CXCR1 XAF1 KLK1 SELP CDH3 VAV1 ASNS NCR1 CTSC ADCY2 PLA2G1B CYLD DCN RPTOR
IL7R CFH MIR93 MMP12 PER2 PTMS DLL1 CA12 CCNE2 CASP10 GLS SELL PDPK1 SULT1E1 TRH DLC1 CASP4 STAT6 KIF11 CDC37 IL18 NFAT5 ZKSCAN7 HNRNPK ZNF217
LGALS3BP DMBT1 FAXDC2 GNAS STS IFNG DVL1 CIB1 CCL20 GLS2 DAXX PRC1 PYGM RAC2 DLK1 PROX1 KLF5 SLC35B2 PER1 FCGR1A LIN28B LALBA NUTM1 MAP3K20 UGCG
CD70 EIF2S1 RHD LIG1 OLIG2 OSM FST MN1 HNRNPC TLR2 PIM2 WNT2 TH LIG3 SCGB2A2 NEDD9 BDNF CLU MCL1 ROCK1P1 NFIC GADD45B CD151 LDHB PRCC
EFNB2 PPIA CEBPB CYP17A1 SSTR1 HDGF PROS1 POT1 TARP DUSP6 FOXP2 CNR1 CILK1 EEF1A1 CDX1 F2R MIR214 CD37 FBXO17 UPP1 PSMC6 NFIX MTRR PTPN13 MAP3K1
HSD3B1 BCAR1 BAALC H2BC7 H2BC4 ERN1 CTAG2 SRF POU5F1B EPAS1 S100B CD8B NFKB1 MRPS7 ROBO1 UHRF1 LAMB2 IQGAP1 SERPINB2 PYGL DIRAS3 HGFAC GABARAP SH2D1A DDX53
DCD TNFRSF8 DDX19B TOP2B ALOX12 TMEM11 SCARB1 UNG MAML2 CYP27B1 EDN1 NOG H2BC18 CDKN2D RIPK1 BTC PF4 CNTN2 SARS1 NPY KMT2B RACK1 CCL19 FGF3 H2BC1
SFRP5 THRA RBP1 CHST14 TNFRSF1B NFIB H2BC26 BMP7 PLK4 SEPTIN9 PYGB RAD51C ATIC CD177 ARHGDIB CYP24A1 CSN2 MIR183 HMGCR FKBP4 AKAP13 H2BC5 H2BC9 KLRC1 NUP214
FEN1 CDT1 NDRG2 BAD HEY1 B3GAT2 TYK2 SIRT6 CSTA HNRNPDL CENPF TSG101 APEX1 BTG2 PPP2CA TFPI IGFBP7 ITGA3 HDAC8 CRABP2 FLNA CTCFL PTK6 DNM2 FES
VEGFB S100A11 MACROH2A1 SAMM50 IL13 BIK FZD1 CD226 ISL1 CIITA GATA4 NEK2 ADAM9 NAA10 PPP1CA IGFBP6 CCNH CD36 SLCO1B3 MIR19A PPBP HOXA10 DKKL1 DHDH YES1
HBE1 CLPTM1L F10 SULT2A1 TPMT KLRD1 PIWIL1 SUV39H1 ITGAE CDH17 SFRP4 CYP2C19 ELL UBE2C CXADR ARHGDIA SSTR5 CD1C EXO1 NRG1 CLEC10A ABCB5 DAB2 TPM1 MARK2
AGER TRAF6 IRF3 TNFRSF18 ULBP2 CCR2 CHMP2A SDHA OCLN PHYH JAG2 UBE2S ELAC2 IRF6 GAS6 SAT1 GART MTSS1 CXCR5 NBN DGCR8 HOXB7 SOX11 MACC1 MIRLET7B
SPINT1 LARS1 AKR1C1 CSPG4 PIGA GAB2 MNT PRIMA1 CDH11 FZD7 CCR6 RFXANK TLX3 SERPINA1 MIR22 PRKD1 GPR162 CRABP1 KLK4 BAK1 NTRK1 FANCC HMMR SPDEF PSG9
SEMA3B NR4A1 H2AC8 H2AC4 SCARB2 RAG1 RTN4R PRKAR1A CYGB PLAUR RRM2B NUMA1 CA4 DPP4 SNCG NME4 ESRRA TBX3 LAPTM4B CXCL5 SERPINB6 P4HB SULF1 KRT15 CARTPT
IGHV1-2 FANCL IRS2 RNH1 PGLS ELP1 RECQL4 EPHA3 MST1 HOXA5 S100A10 MIRLET7C ZNF77 PRDM1 BMP6 CD274 GPX2 MCM5 TRPC6 RCVRN SEPTIN4 NME3 NOS3 DDX21 CCNG1
TRADD ELAVL3 CCN3 STAT2 COL1A1 ING4 MXI1 SLC10A1 GATA6 AZGP1 MIR25 SLC17A5 CCL13 SULT2B1 PAK4 NOTCH3 CHRNA4 SIAH1 TPD52 USP7 TIE1 CDC7 PSMA7 LGI1 MACROH2A2
TEK OPRM1 CTSK HSD17B6 CLEC2A NEUROG1 TACC3 ST6GAL1 CCNB2 RAD17 PRSS1 ANGPTL4 PPARD UPK2 CD47 PELP1 TNK2 VEGFD GGH BRIP1 ALDH3A1 SLC5A8 FUT2 CRH S100A7
LRIG1 TRPV1 EIF5A SETD1A SOCS2 CIMIP1 H2AJ IFT122 PDYN H2AC17 NUPR1 KRT13 CBS GLUL IARS1 ELF3 PIK3R1 BCL11B MDC1 MMUT H2AZ2 H2AB2 CREM SPAM1 PTPN6
H2AC11 H2AB1 HSD17B2 CBFA2T3 CDCP1 SPAG9 SERPINF2 DDR1 SCRT1 WAPL H2AC12 GPR176 CD2 EBF1 ATF6 HSPB1 HCK SIRT7 H2AC14 H2AC7 HAS2 TNFRSF6B ISG15 KRT17 TBP
CCR1 HNF1B BAGE2 IBSP FRZB SLC22A1 TRIM37 KRT4 TNFSF8 MCM8 F7 BUB3 PINX1 MICB IGHV3-9 ADAM12 MME APRT KDM6A LSP1 LDLR MIR96 DDB2 SLC6A7 CRTC1
APOA1 SCGB1A1 EGLN3 TXNIP PSMD10 SSX4 SSX4B GDNF CCL22 NR0B1 SRSF2 NCOA3 PDCD1 GAGE12I PPP1R13L TFG SDHAF2 RAP1A CLEC2B GNA15 MX2 PDGFD HPX TMEFF2 POLH
ATG12
